NDE1-related microhydranencephaly
Homo sapiens, Orphanet rare diseases and associated genes

NDE1-related microhydranencephaly is a rare, hereditary syndrome with a central nervous system malformation as major feature characterized by extreme microcephaly and growth restriction, severe motor delay and mental retardation, and typical radiological findings of gross dilation of the ventricles resulting from the absence (or severe delay in the development) of cerebral hemispheres, hypoplasia of the corpus callosum, cerebellum, and brainstem. Associated features are thin bones and scalp rugae.

Identifier: ORPHA:443162
Parent terms: is a Syndrome with a cerebellar malformation as a major feature; is a Syndrome with microcephaly as a major feature; is a Other syndrome with a central nervous system malformation as a major feature; is a Genetic syndrome with a cerebellar malformation as a major feature

Associated genes (1):
- NDE1 (nudE neurodevelopment protein 1): disease-causing germline mutation(s), PMID:22526350
